Organism: Homo sapiens
Source: Harmonizome dataset GO Molecular Function Annotations 2023
Set type: molecular function
Association: gene-molecular function associations from curated gene annotations
Measurement: association by literature curation

Genes (20):
- ABHD5 (abhydrolase domain containing 5, lysophosphatidic acid acyltransferase)
- AGPAT1 (1-acylglycerol-3-phosphate O-acyltransferase 1)
- AGPAT2 (1-acylglycerol-3-phosphate O-acyltransferase 2)
- AGPAT3 (1-acylglycerol-3-phosphate O-acyltransferase 3)
- AGPAT4 (1-acylglycerol-3-phosphate O-acyltransferase 4)
- AGPAT5 (1-acylglycerol-3-phosphate O-acyltransferase 5)
- CRLS1 (cardiolipin synthase 1)
- GPAT2 (glycerol-3-phosphate acyltransferase 2, mitochondrial)
- GPAT3 (glycerol-3-phosphate acyltransferase 3)
- GPAT4 (glycerol-3-phosphate acyltransferase 4)
- LCLAT1 (lysocardiolipin acyltransferase 1)
- LPCAT1 (lysophosphatidylcholine acyltransferase 1)
- LPCAT2 (lysophosphatidylcholine acyltransferase 2)
- LPCAT3 (lysophosphatidylcholine acyltransferase 3)
- LPGAT1 (lysophosphatidylglycerol acyltransferase 1)
- MBOAT1 (membrane bound glycerophospholipid O-acyltransferase 1)
- MBOAT2 (membrane bound glycerophospholipid O-acyltransferase 2)
- MBOAT7 (membrane bound acylglycerophosphatidylinositol O-acyltransferase MBOAT7)
- PNPLA3 (patatin like domain 3, 1-acylglycerol-3-phosphate O-acyltransferase)
- TAFAZZIN (tafazzin, phospholipid-lysophospholipid transacylase)

Gene set: 1-acylglycerol-3-phosphate O-acyltransferase activity
Catalysis of the reaction: acyl-CoA + 1-acyl-sn-glycerol-3-phosphate = CoA + 1,2-diacyl-sn-glycerol-3-phosphate. (Gene Ontology, GO_0003841)
Link: http://amigo.geneontology.org/amigo/term/GO:0003841
